DAAM2
Homo sapiens, miEAA, miRTarBase mature

microRNAs (19):
- hsa-miR-4793-5p
- hsa-miR-4711-5p
- hsa-miR-19b-3p
- hsa-miR-18a-5p
- hsa-miR-6734-3p
- hsa-miR-3667-3p
- hsa-miR-589-3p
- hsa-miR-3136-5p
- hsa-miR-335-5p
- hsa-miR-8485
- hsa-miR-943
- hsa-miR-7108-3p
- hsa-miR-362-3p
- hsa-miR-4707-3p
- hsa-miR-5196-3p
- hsa-miR-329-3p
- hsa-miR-6752-3p
- hsa-miR-4439
- hsa-miR-7112-3p
